Gene set: HP_MENINGIOMA
Species: Homo sapiens
Database: MSigDB 2026.2.Hs, Human Phenotype Ontology
Description: Meningioma. The presence of a meningioma, i.e., a benign tumor originating from the dura mater or arachnoid mater. [https://orcid.org/0000-0002-0736-9199]
Exact source: HP:0002858

Members (36):
- NF2 (NF2, moesin-ezrin-radixin like (MERLIN) tumor suppressor)
- PIK3CA (phosphatidylinositol-4,5-bisphosphate 3-kinase catalytic subunit alpha)
- NRAS (NRAS proto-oncogene, GTPase)
- MBD4 (methyl-CpG binding domain 4, DNA glycosylase)
- NTHL1 (nth like DNA glycosylase 1)
- LZTR1 (leucine zipper like post translational regulator 1)
- PDCD10 (programmed cell death 10)
- PTEN (phosphatase and tensin homolog)
- PDGFB (platelet derived growth factor subunit B)
- GNAS (GNAS complex locus)
- LMNA (lamin A/C)
- CCM2 (CCM2 scaffold protein)
- TRAF7 (TNF receptor associated factor 7)
- NF1 (neurofibromin 1)
- KDM1A (lysine demethylase 1A)
- MN1 (MN1 proto-oncogene, transcriptional regulator)
- COQ6 (coenzyme Q6, monooxygenase)
- SMARCB1 (SWI/SNF related BAF chromatin remodeling complex subunit B1)
- PTCH1 (patched 1)
- SUFU (SUFU negative regulator of hedgehog signaling)
- SMARCE1 (SWI/SNF related BAF chromatin remodeling complex subunit E1)
- CHEK2 (checkpoint kinase 2)
- AKT1 (AKT serine/threonine kinase 1)
- MEN1 (menin 1)
- CREBBP (CREB binding lysine acetyltransferase)
- BAP1 (BRCA1 associated deubiquitinase 1)
- SMO (smoothened, frizzled class receptor)
- KRIT1 (KRIT1 ankyrin repeat containing)
- CDKN1B (cyclin dependent kinase inhibitor 1B)
- TERT (telomerase reverse transcriptase)
- CDKN2B (cyclin dependent kinase inhibitor 2B)
- ARMC5 (armadillo repeat containing 5)
- EP300 (EP300 lysine acetyltransferase)
- PTCH2 (patched 2)
- EIF3F (eukaryotic translation initiation factor 3 subunit F)
- WRN (WRN RecQ like helicase)
